Organism: Homo sapiens
Source: Harmonizome dataset GAD Gene-Disease Associations
Set type: disease
Association: gene-disease associations curated from genetic association studies
Measurement: genetic association by data aggregation from genome-wide association and other genetic association studies

Genes (11):
FAS, FASLG, HLA-DPB1, HLA-DQB1, HLA-DRB1, IL11RA, IL1A, IL1B, IL1RN, NFKB1, TNF

Set: silicosis
A pneumoconiosis that is an inflammation and scarring of the uper lobes of the lungs causing nodular lesions resulting from inhalation of silica, quartz or slate particles. (Human Disease Ontology, DOID_10325)
